# LN-405

Organism: Homo sapiens
Source: Harmonizome dataset COSMIC Cell Line Gene Mutation Profiles
Set type: cell line
Association: gene-cell line associations by mutation of gene in cell line
Measurement: gene mutation by data aggregation

Genes (291):
ABCA13, ABCA4, ABCF1, ABTB3, ACAN, ACAP2, ACTB, ACTBL2, ACTN1, ADAMTS7, ADAP1, ADGRF2P, ADGRG4, ADSS2, AFAP1, AGAP1, AGAP3, AGPS, ALPP, AMBP, ANGPTL3, ANXA11, APOA4, APOBR, APPL2,
ARHGAP10, ARHGAP18, ASRGL1, ATP10B, ATP11B, BAG6, BAZ2B, BBS5, BTNL8, C2CD3, CA11, CAND2, CATSPERB, CC2D2A, CCT8, CD209, CDH17, CDH9, CENPN, CFAP184, CHD3, CIZ1, CKS1B, CLCA1, CLEC14A,
CLEC4G, CMKLR1, COL11A2, COL14A1, COL5A3, COL6A6, COX6B1P3, CR1, CSRP1, CTNNA2, CXXC5, CYP4F3, DCAF12L2, DDX12P, DES, DHX36, DLGAP5, DNAH10, DNAH6, DNMBP, DNMT1, DNMT3L, DPP6, DUOX1, DUS3L,
DYSF, EGFR, ELP1, ENPEP, EPB41L4A, EPHA1, EPHB4, EVPL, FAM90A20, FANCI, FAT4, FBXW12, FBXW9, FKBP15, FLG, GALNT13, GALNT15, GARRE1, GCKR, GDAP1, GLP2R, GNB3, GNE, GPAM, GPAT2,
GPBAR1, GPBP1L1, GPR146, GPR50, GPRIN3, GRK1, H2AC20, H2AJ, H2BC10, HACL1, HELQ, HEPACAM2, HR, IGF2R, IGSF9, IL27RA, INCENP, IP6K2, IQCF2, ITPRID2, KANK2, KARS1, KIAA1210, KIR3DL3, KLF17,
KMT2C, KRT5, KRTAP29-1, KRTAP4-8, KRTAP5-10, L3MBTL1, LAMA1, LAMA5, LIG1, LILRB4, LILRB5, LMNA, LMTK1, LOXHD1, LRP2, LRRC8C, LTF, LYST, MAB21L3, MAGEA8, MAGEC2, MAN1A1, MANBA, MAP2K3, MARK4,
MARS2, MAST1, MCCD1, MERTK, MLH1, MMP20, MMP27, MOXD1, MRE11, MRS2, MUC16, MUC4, MUM1, MYO15A, MYO18B, MYO1G, MYOM2, NAP1L5, NBEA, NBEAL1, NBPF10, NCKAP1L, NOD1, NPAS3, NPAS4,
NRG4, ODAD3, OLFM3, OR10T2, OR14C36, OR51A7, OR5M9, ORC3, PADI1, PAGE4, PAH, PCDHA1, PCDHA2, PCGF6, PCK2, PDE1C, PDE4C, PDE4DIP, PEF1, PEG3, PHF10, PHRF1, PINX1, PITPNM3, PKD2L1,
PKHD1L1, PLCH2, PLS1, PLXNA4, PMFBP1, PNMA8A, POLM, POU6F2, PPL, PRKAG3, PSD4, PTEN, PTK2B, PTPRJ, PTPRS, PTPRT, PTTG1IP, RADIL, RB1, RBAK, RCBTB2, REPS1, RGS7, RHAG, RHCG,
RNF31, RPRM, RRP12, RYK, SAMD4A, SDK1, SEMA3E, SERPINB7, SGCD, SH2B2, SLC12A9, SLC25A23, SLIT2, SNRK, SPACA3, SPPL2C, SPTBN4, SRP54, SRPX, SRRM4, SSH3, SSTR5, SUGP1, SULT1E1, SYTL5,
TACR3, TAS2R1, TBC1D23, TBC1D30, TBC1D9B, TCHH, TCN2, TEX14, TFAP2B, TIGD3, TMC1, TNFRSF25, TNKS, TP53, TPTE, TRAP1, TRIM58, TRPM3, TTN, UBA1, UGT2A1, UGT3A2, UHRF1, UNC93A, UPK3A,
UQCRC2, USP38, USP51, USPL1, WDR33, WDR90, WNT10B, WNT3A, XDH, XKR5, XPC, ZFHX2, ZIM2, ZNF34, ZNF793, ZPLD1
